Organism: Escherichia coli K-12
Source: Gene Ontology annotations
Aspect: biological process
Evidence codes: EXP inferred from experiment; IBA biological aspect of ancestor; IDA direct assay; IEA electronic annotation; IMP mutant phenotype; NAS non-traceable author statement

Genes annotated directly (6):
- clpA (ATP-dependent Clp protease ATP-binding subunit ClpA): involved in, NAS PMID:12941278
- clpP (ATP-dependent Clp protease proteolytic subunit): acts upstream of or within, IDA PMID:10754102 | involved in, NAS PMID:12941278; NAS PMID:22595189; IBA
- degP (periplasmic serine endoprotease DegP): acts upstream of or within, IDA PMID:10319814; IMP PMID:10319814; EXP PMID:17908933; IDA PMID:18505836 | involved in, IBA
- degQ (periplasmic serine endoprotease): involved in, IBA
- lon (Lon protease): acts upstream of or within, IMP PMID:11886743; IMP PMID:4584816 | involved in, IEA
- pth (peptidyl-tRNA hydrolase): acts upstream of or within, IDA PMID:10049395; IDA PMID:10452886; IMP PMID:368041 | involved in, IEA

Complexes and other annotated entities (2):
- Endopeptidase ClpAP complex: involved in, NAS PMID:12941278
- Endopeptidase ClpP complex: involved in, NAS PMID:22595189

GO term: protein quality control for misfolded or incompletely synthesized proteins
The chemical reactions and pathways resulting in the breakdown of misfolded or attenuated proteins.
Identifier: GO:0006515
Synonyms: degradation of misfolded or incompletely synthesized proteins; misfolded or incompletely synthesized protein breakdown; misfolded or incompletely synthesized protein catabolic process; misfolded or incompletely synthesized protein catabolism; misfolded or incompletely synthesized protein degradation; protein quality control (PQC)
Parent terms: is a protein catabolic process
